Organism: Homo sapiens
Source: Gene Ontology annotations
Aspect: biological process
Evidence codes: IBA biological aspect of ancestor; IEA electronic annotation; ISS sequence or structural similarity; NAS non-traceable author statement

Genes annotated directly (12):
- FOXA2 (forkhead box A2): involved in, ISS
- KHDC3L (KH domain containing 3 like, subcortical maternal complex member): involved in, NAS PMID:34036456; ISS
- NLRP2 (NLR family pyrin domain containing 2): involved in, NAS PMID:34036456
- NLRP5 (NLR family pyrin domain containing 5): involved in, NAS PMID:34036456; ISS
- NLRP7 (NLR family pyrin domain containing 7): involved in, NAS PMID:34036456
- NR2C2 (nuclear receptor subfamily 2 group C member 2): involved in, IBA
- OOEP (oocyte expressed protein): involved in, NAS PMID:34036456
- OTX2 (orthodenticle homeobox 2): involved in, ISS
- PADI6 (peptidyl arginine deiminase 6): involved in, NAS PMID:34036456
- PAFAH1B1 (platelet activating factor acetylhydrolase 1b regulatory subunit 1): involved in, IEA
- TLE6 (TLE family member 6, subcortical maternal complex member): involved in, NAS PMID:34036456; ISS
- UTP25 (UTP25 small subunit processome component): involved in, ISS

Genes annotated directly: involved in, ISS; IEA (6):
B4GALT5, CFL1, LHX1, PLCB1, RBM19, ZBED3

Complexes and other annotated entities (1):
- Subcortical maternal complex: involved in, NAS PMID:34036456

Further genes annotated to more specific terms (7):
- OSR1 (odd-skipped related transcription factor 1)
- WNT3A (Wnt family member 3A)
- SCX (scleraxis bHLH transcription factor)
- TENM4 (teneurin transmembrane protein 4)
- WNT1 (Wnt family member 1)
- RACK1 (receptor for activated C kinase 1)
- WNT4 (Wnt family member 4)

GO term: positive regulation of embryonic development
Any process that activates or increases the frequency, rate or extent of embryonic development.
Identifier: GO:0040019
Synonyms: up regulation of embryonic development; up-regulation of embryonic development; upregulation of embryonic development
Parent terms: is a regulation of embryonic development; is a positive regulation of developmental process; is a positive regulation of multicellular organismal process
Regulates: positively regulates embryo development
Child terms with annotated genes: positive regulation of dermatome development (3); positive regulation of gastrulation (7)
